Organism: Homo sapiens
Source: miEAA, HMDD precursor

microRNAs (9):
hsa-mir-125a, hsa-mir-423, hsa-mir-486-1, hsa-mir-142, hsa-mir-338, hsa-mir-150, hsa-mir-21, hsa-mir-192, hsa-mir-200b

microRNA set: Kideny Transplant Rejection
